Compound: CHM-1
Species: Homo sapiens
Database: Probes & Drugs

Targets (4):
- MTOR (mechanistic target of rapamycin kinase): cellular pActivity 6.88
- NPC1 (NPC intracellular cholesterol transporter 1): biochemical pActivity 4.84
- TUBA1A (tubulin alpha 1a): biochemical pActivity 5.29
- TUBB2B (tubulin beta 2B class IIb): biochemical pActivity 6.07
